Set: GABARAPL1
Species: Homo sapiens
Database: Harmonizome dataset Hub Proteins Protein-Protein Interactions
Description: GABA(A) receptor-associated protein like 1.  (NCBI Entrez Gene Database, 23710)
Link: http://www.ncbi.nlm.nih.gov/gene/23710
Set type: hub protein
Association: protein-hub protein associations from aggregated protein-protein interaction data
Measurement: association by data aggregation

Genes (494):
TUBA4A, NCOA7, PRMT1, HNRNPK, RASSF1, HSP90AA2P, RAB15, DDX1, AIFM1, RPS8, RCC2, RABGAP1, GYS1, KRT6C, DDX5, NIPSNAP1, ATP5F1C, RPL23A, GABARAPL1, CCT4, ENO2, PRKDC, GTF2I, WBP2, SERPINB4,
S100A9, DDX17, RUVBL2, ACTBL2, ULK1, SEC24C, WDR11, SERPINB3, COXFA4, DOK1, PABPC1, C1QBP, PLOD3, ATP5MG, SNRPE, GART, ALDH2, ANXA4, PCBP2, RPL15, H4C1, EPPK1, CLTCL1, PFN2, TRA2A,
MYL6, NUDT21, RAB33B, KRT9, RNF123, NBR1, GRWD1, ENO1, CLINT1, RPS4X, PKM, NSMAF, LETM2, CFL1, TIAL1, CANX, ALDH9A1, FNBP1, NACA, RASSF5, GYG1, SAMHD1, KRT6B, CIRBP, PTBP1,
PDIA3, CBR3, NAP1L1, KBTBD7, NUCLEOLIN, PSMA6, FAM91A1, NIF3L1, SF3A1, EIF5A2, RBMXL2, DHX30, KHSRP, IGF2BP3, ALYREF, PHGDH, VDAC2, ARHGAP32, KRT3, IGHM, PCBP1, HNRNPA3, TIA1, RPL14, UBA5,
TMEM160, TOP1, RPS5, TF, FNIP1, LGALS3BP, HSPA8, STBD1, SQSTM1, NUDT1, ALB, FYCO1, SRSF7, OPRK1, PLEC, FLNB, PRDX4, SF3B3, IPO5, HNRNPUL1, PGK1, PRPF38B, NIPSNAP2, CALML5, HSPA5,
YLPM1, KRT13, SNRPD3, KRT16, MDH2, PCBD1, MYH9, PRKCI, PRDX2, EEF1B2, HSPA9, PRRC2C, KBTBD6, GSN, RBBP4, SNCA, SFN, RPS16, ANXA2, DNAJB1, MATR3, CDK4, CCT8, RPTN, SNRNP200,
HNRNPA1, SLC25A3, RCBTB1, TUBB4B, SLC25A5, FLCN, HSPA1A, VTN, ANXA2P2, CAT, KRT4, PRMT5, PRPF19, ACTN1, HNRNPH3, RBM39, HNRNPC, NUP42, RO60, SUPT16H, RPL19, S100A11, PABPC4, AGO1, RPS19,
HNRNPM, KRT10, FUS, PGAM2, HSPB1, SRSF3, SNRNP70, CALR, HSPD1, WDR45B, RPN1, SRSF5, NUP88, PRDX1, PHB1, LSM2, HSPE1, HSPH1, RPL10L, PSMB2, DSP, RPS13, PKP1, TBC1D15, QPCT,
RPS14, RPL24, CYP2C8, SSB, SERBP1, SPTAN1, SSR4, RPL21, HADHB, H2AC8, CSTB, ATP5F1A, ARF1, MOV10, ANK2, HADHA, ATP5F1B, IGF2BP1, TCP1, SDHA, RPS10, VDR, TMED10, ELAVL1, GPC6,
SDHB, APOBEC3B, HSD17B4, KYAT3, PIK3CG, RPL10A, ATG3, AGL, PFN1, GSTP1, RPL8, DHX15, KRT5, KRT82, KRT17, KRT2, CAD, GAPDH, VIM, DHX9, CPSF6, TRIM21, ALDOC, PAICS, FASN,
ULK2, PSMC3, STK4, RAB1A, RPL6, MYBBP1A, RPLP2, PIP, SAFB2, DAZAP1, LDHA, RPS20, RBBP6, CYP4Z2P, SNRPG, PSMB1, G3BP1, RPL18, RPL12, CLIC1, ATG16L1, RSL1D1, SFPQ, KRT6A, EEF1A1,
MTHFD1, ATG10, LGALS7, HPRT1, RCN2, RPL30, RANBP6, CTPS1, HNRNPH1, IGHG2, HSPA1L, STK3, RPL5, DDX3X, TIMM50, TAF15, WDR77, PRDX6, DSC2, KRT24, ALDH3A2, PDIA6, NUP214, SNRPC, RPL36,
KRT77, SEC24A, TAGLN2, HMGB1P10, EPDR1, HSP90AA1, POF1B, HSPA4, HNRNPR, YTHDC2, NME1, PRPF39, ILF3, DLAT, SEC24B, POLR2A, RBM34, ACOX1, EEF1A2, RAB39A, YAE1, RPS24, CRKL, FLG2, HNRNPF,
RPL7A, MCM3, CSNK2B, RPL27, TEX10, ATP5PO, EIF4A1, DNAJC10, DUT, YWHAE, HSP90B1, EEF2, ARID1B, HSPA7, TXN, CSRP2, RPL13, PRPH, HNRNPL, U2SURP, GFAP, H1-10, SRRT, SERPINB2, H2BC13,
HNRNPH2, RPLP0, NXF1, HSP90AB1, YWHAB, PPP2R1A, KRT1, EEF1G, RPS18, LYAR, CNN3, RPL4, BRIX1, EZR, RPS6, ATG4B, RAB7A, H2BC21, TECPR2, AGO2, DDX21, TFG, PWP1, ECH1, PLS3,
SEC23A, DLD, RPL22, ATG7, SERPINB13, PRKAR1A, EIF5A, SRSF1, XRCC6, CDC5L, SSBP1, ATG13, PPIA, U2AF2, KARS1, TBC1D2B, PDCD6IP, RBM14, ANKFY1, ATG101, TNRC6B, AHCY, RALB, GABARAP, DDB1,
AMPD1, S100A8, CLTC, GABARAPL2, SNRPD1, HNRNPD, PSMB5, ANXA1, RPS23, KEAP1, HACD3, LLGL1, DSG1, NPM1, RPS2, PABPN1, TGM1, ACTA2, RPS17, NUP210, RPS3, RPS27A, CTSD, KRT14, ANXA7,
SYNCRIP, LMNA, RPL13A, AHNAK, HSD17B10, SNRPD2, TUBB1, BUB3, RPS7, EXOSC9, YWHAZ, LGMN, H1-2, PLOD1, FLNA, KRT76, NEDD4, TUBB, SRP14, MIF, DCD, EWSR1, CUL3, ATG5, NEK9,
C18orf32, PPP2R2B, DDOST, PPP2CA, RPL31, FTSJ3, MCM5, SPTBN1, XRN2, HSPA6, RTCB, HNRNPU, CAPZB, RPS9, CCT3, RPL9, EFTUD2, RDX, RPLP1, KRT75, IMPDH2, HNRNPAB, CARM1, RPL11, TRAP1,
HNRNPA2B1, HNRNPDL, ILF2, DNAAF4, CALCOCO2, RPL3, ATG2A, ACTB, SNRPB, TUBA1C, PRDX3, CTSA, ACADM, JUP, S100A16, F7, CCT2, BCKDHA, NSF
